Organism: Macaca mulatta
Source: Gene Ontology annotations
Aspect: biological process
Evidence codes: IBA biological aspect of ancestor; IEA electronic annotation

Genes annotated directly (1):
- UBIAD1 (UbiA prenyltransferase domain containing 1): involved in, IBA; IEA

GO term: menaquinone biosynthetic process
The chemical reactions and pathways resulting in the formation of any of the menaquinones. Structurally, menaquinones consist of a methylated naphthoquinone ring structure and side chains composed of a variable number of unsaturated isoprenoid residues. Menaquinones that have vitamin K activity and are known as vitamin K2.
Identifier: GO:0009234
Synonyms: menaquinone anabolism; menaquinone biosynthesis; menaquinone formation; menaquinone synthesis; menatetrenone biosynthesis; menatetrenone biosynthetic process
Parent terms: is a menaquinone metabolic process; is a ketone biosynthetic process
